# anandamide 11,12 epoxidase activity (GO:0062188)

Organism: Homo sapiens
Source: miEAA, GO Annotations indirect mature

microRNAs (43):
hsa-let-7e-5p, hsa-miR-1224-3p, hsa-miR-1247-5p, hsa-miR-1470, hsa-miR-188-5p, hsa-miR-20a-3p, hsa-miR-25-3p, hsa-miR-26b-5p, hsa-miR-363-5p, hsa-miR-3689d, hsa-miR-3692-3p, hsa-miR-377-5p, hsa-miR-4287, hsa-miR-4537, hsa-miR-455-3p, hsa-miR-4651, hsa-miR-4667-3p, hsa-miR-4685-3p, hsa-miR-4707-5p, hsa-miR-4772-3p, hsa-miR-4787-5p, hsa-miR-498-5p, hsa-miR-5088-3p, hsa-miR-5193, hsa-miR-5587-3p,
hsa-miR-587, hsa-miR-608, hsa-miR-6086, hsa-miR-6499-3p, hsa-miR-6516-5p, hsa-miR-660-3p, hsa-miR-6745, hsa-miR-6752-5p, hsa-miR-6763-3p, hsa-miR-6800-3p, hsa-miR-6842-5p, hsa-miR-6851-5p, hsa-miR-6866-3p, hsa-miR-6867-3p, hsa-miR-6880-5p, hsa-miR-7110-5p, hsa-miR-7113-3p, hsa-miR-7847-3p
